# aldosterone biosynthetic process

Organism: Homo sapiens
Source: miEAA, miRPathDB GO Biological process mature

microRNAs (3):
- hsa-miR-29c-3p
- hsa-miR-4799-5p
- hsa-miR-4690-5p
